crystallography
Homo sapiens, Harmonizome dataset GeneRIF Biological Term Annotations

Set type: biological term
Association: gene-biological term associations from literature-supported statements describing functions of genes
Measurement: association by literature curation

Genes (86):
ABCB1, ACLY, ADSL, AGXT, AQP1, AQP2, AR, ARL13B, ATG4B, B2M, BCL10, BMI1, BRAF, CA2, CARD11, CASP3, CCL20, CFTR, CKB, CRB2, CYP2A13, DDB1, EGFR, EPHB1, F8,
FCER1A, FOLH1, FOLH1B, GNAI3, GSN, GSTA1, HLA-A, HLA-B, HMBS, HNF1A, HPBP, IGFBP1, IL1B, IL1RAP, KDM4D, LGALS1, LTC4S, MAP2K1, MAPK14, MIP, MMP12, MYBPC3, NBN, NMNAT1, OBSCN,
OSTF1, PDE9A, PEX5, PIR, PLSCR1, POLD2, POLD3, PPARG, PROC, RAD23A, RAP1B, RBP4, RGS5, RIDA, RNF2, RNGTT, S1PR1, SERPINB5, SLC31A1, STS, SUMF2, TARBP2, TGM3, TNFAIP6, TP53,
TP53BP1, TSG101, TTN, TTR, UCHL1, UFC1, VDAC1, VIM, VWF, WT1, XPO1
